# visual perception (GO:0007601)

Organism: Mus musculus
Source: miEAA, GO Annotations indirect mature

microRNAs (143):
- mmu-miR-335-3p
- mmu-miR-466e-5p
- mmu-miR-425-5p
- mmu-miR-340-5p
- mmu-miR-148a-3p
- mmu-miR-1199-5p
- mmu-miR-297c-3p
- mmu-miR-669m-5p
- mmu-miR-1903
- mmu-miR-297a-5p
- mmu-miR-466i-3p
- mmu-miR-1187
- mmu-miR-466k
- mmu-miR-433-3p
- mmu-miR-466a-3p
- mmu-miR-324-3p
- mmu-miR-3067-5p
- mmu-miR-1928
- mmu-miR-741-3p
- mmu-miR-466d-3p
- mmu-miR-466a-5p
- mmu-miR-804
- mmu-miR-1955-3p
- mmu-miR-3065-5p
- mmu-miR-686
- mmu-miR-466p-5p
- mmu-miR-3064-3p
- mmu-miR-136-5p
- mmu-miR-758-3p
- mmu-miR-742-3p
- mmu-miR-223-3p
- mmu-miR-466e-3p
- mmu-miR-1897-5p
- mmu-miR-470-5p
- mmu-miR-155-5p
- mmu-miR-466o-3p
- mmu-miR-204-5p
- mmu-miR-1958
- mmu-miR-7217-5p
- mmu-miR-3057-5p
- mmu-miR-211-5p
- mmu-miR-343
- mmu-miR-1195
- mmu-miR-488-3p
- mmu-miR-9-5p
- mmu-miR-330-5p
- mmu-miR-1892
- mmu-miR-3470b
- mmu-miR-1953
- mmu-miR-149-5p
- mmu-miR-467c-3p
- mmu-miR-466h-5p
- mmu-miR-17-5p
- mmu-miR-467g
- mmu-miR-290a-5p
- mmu-miR-19b-3p
- mmu-miR-568
- mmu-miR-466q
- mmu-miR-221-3p
- mmu-miR-743a-3p
- mmu-miR-1906
- mmu-miR-1960
- mmu-miR-329-3p
- mmu-miR-466n-3p
- mmu-miR-3473c
- mmu-miR-212-5p
- mmu-miR-467d-3p
- mmu-miR-429-3p
- mmu-miR-139-3p
- mmu-miR-124-5p
- mmu-miR-1931
- mmu-miR-128-3p
- mmu-miR-466m-5p
- mmu-miR-344e-3p
- mmu-miR-3475-3p
- mmu-miR-297b-3p
- mmu-miR-3073a-5p
- mmu-miR-376c-3p
- mmu-miR-669f-3p
- mmu-miR-693-5p
- mmu-miR-679-3p
- mmu-miR-301b-3p
- mmu-miR-410-3p
- mmu-let-7e-5p
- mmu-miR-292a-5p
- mmu-miR-466m-3p
- mmu-miR-466f-3p
- mmu-miR-185-5p
- mmu-miR-3089-5p
- mmu-miR-10a-5p
- mmu-miR-5133
- mmu-miR-466i-5p
- mmu-miR-124-3p
- mmu-miR-216b-5p
- mmu-miR-5114
- mmu-miR-1896
- mmu-miR-362-3p
- mmu-miR-466l-5p
- mmu-let-7b-5p
- mmu-miR-29b-3p
- mmu-miR-669m-3p
- mmu-miR-466n-5p
- mmu-miR-3059-5p
- mmu-miR-5101
- mmu-miR-203-5p
- mmu-miR-509-5p
- mmu-miR-344d-3p
- mmu-miR-882
- mmu-miR-467e-3p
- mmu-miR-129-2-3p
- mmu-miR-669c-3p
- mmu-miR-7b-5p
- mmu-miR-200c-3p
- mmu-miR-7013-3p
- mmu-miR-743b-3p
- mmu-miR-216a-5p
- mmu-miR-687
- mmu-miR-362-5p
- mmu-miR-129-1-3p
- mmu-miR-222-3p
- mmu-miR-3087-3p
- mmu-miR-5120
- mmu-miR-466j
- mmu-miR-511-3p
- mmu-miR-880-3p
- mmu-miR-181a-5p
- mmu-miR-26a-5p
- mmu-miR-1943-5p
- mmu-miR-15a-5p
- mmu-miR-200b-3p
- mmu-miR-1264-3p
- mmu-miR-467f
- mmu-miR-29a-3p
- mmu-miR-203-3p
- mmu-miR-466d-5p
- mmu-miR-1198-5p
- mmu-miR-471-3p
- mmu-miR-326-3p
- mmu-miR-703
- mmu-miR-467b-3p
- mmu-miR-3572-3p
- mmu-miR-3473a
- mmu-miR-139-5p
